inner SZ in midlateral extrastriate cortex
Homo sapiens, Harmonizome dataset Allen Brain Atlas Prenatal Human Brain Tissue Gene Expression Profiles

Set type: tissue
Association: gene-tissue associations by differential expression of gene across tissues
Measurement: gene expression by microarray

High expression (978):
DOCK2, UMPS, LMX1A, BIN2, TNFSF18, NLRC5, CD300C, IGFN1, GAL3ST4, ST14, CAPZB, CCL5, RNF135, PFN1, CLEC7A, LGALS9C, ITGAL, UCP2, KLHL6, IL18BP, MS4A7, NEK6, LOC440292, LILRB4, MSL2,
RAC2, SAT1, CD37, TGM1, CYFIP1, SIGLEC7, MKNK1, WDR91, SCIMP, CTSB, HCK, GBP2, FLJ31715, ACSM5, PTPRC, FCGR2A, EPHB4, SLC2A5, ADORA3, NCF1, NAPSB, FES, IL18, PNPLA5, MAPKAPK3,
DPEP3, TYMP, CPN1, ACSM2B, P2RX4, CD300LF, PLD4, DENND3, FZD7, SLAMF1, UNQ6494, LILRB3, OR13F1, FCGR3B, SYNGR2, H1-8, SCARA3, HLA-K, MYO1F, LTC4S, BLNK, C19orf38, DEF6, SIGLEC8, CD14,
ARHGDIB, HAUS5, SLC11A1, MEDAG, ARHGAP4, NCF4, TMIGD2, HLA-L, IGFLR1, CD300A, KIR2DL1, CCL4, SLC28A1, LRRC25, TBXAS1, FMN1, AMDHD2, GAS1, DARS2, RGS1, TIMP2, ZNF646, CD84, CKM, SHKBP1,
SLC37A2, E2F4, SP140, APOC4, PSRC1, PARVG, MBD6, HPSE, LILRB2, CSF2RA, LY86, LIPA, NCBP2, C1QB, FCRL2, AMOTL2, GPX2, EPSTI1, SH3TC1, CTSS, LOC400099, PTPN6, C2, LUZP1, CDC42EP1,
NINJ1, STAT3, CAPG, ARHGAP25, LAG3, FERMT3, SLC14A2, CHIT1, LOC199882, SPATC1L, RIPK3, TNFRSF14, FLJ16124, CNKSR1, IFNGR1, CCR5, TGFB1, APOBR, TLR6, ATP6V0E1, HMOX1, CD5L, TPP1, THAP9, GRN,
RNASET2, C3orf49, GPR34, TFEB, DYNLL2, TREM2, WIPF1, FUOM, ITGAX, PACSIN2, NPL, GRAP, FCER2, TLR7, BCL2A1, LAIR1, HLA-J, LILRP2, C1QC, DEFB129, PGLYRP2, FCGBP, PZP, GLB1, IFI16,
TMEM170A, HLA-H, CXCL16, HCLS1, RCSD1, RNASE6, APOC2, TBATA, NFKBIB, HLA-F, PLEK, GPR132, BATF, PTAFR, LCP1, CD53, APH1B, MYO1G, LAPTM5, ZNF846, E2F2, SPNS3, NCF1C, BST2, KCNE3,
HLA-DMB, KRTAP22-1, PHLDB1, MERTK, FOXO4, HPGDS, CNPY3, LPAR5, GPR32, NRM, METTL27, C3AR1, SLC12A3, CCHCR1, ABRA, SPATA31J1, HLA-E, OPN1LW, TNFSF13, FOLR2, RAB42, PCDHB3, SLC16A3, CXCR2P1, CTSD,
UNC13D, GIMAP4, SCAMP2, VAMP8, DENND11, PDK2, FEM1B, CCL20, SLC5A11, NUP210L, SLC9A9, C18orf15, RTTN, TRIM4, APOC1, SPP1, ADAM28, P2RY12, MILR1, MNDA, CDHR1, CD33, ARHGAP30, TAF7L, TLR2,
RGS10, INPP5D, OASL, ANXA2R, HLA-C, SASH3, IGSF6, ENG, RBP3, SYNGR1, ZCCHC4, CASP1, CASKIN2, FCGR1BP, FAM78A, OLR1, SLC22A10, CD86, S100A9, SRC, FPR1, TYROBP, LGALS3BP, PTPRJ, TLR4,
GPBAR1, SPOCD1, PFN1P2, TNIP1, FCGR3A, HEXA, KRTAP2-4, CH25H, STAB1, VSIG4, TMSB4XP8, IL16, TCIRG1, NPC2, GPX1P1, C1QL1, IFITM4P, PSMB9, CEACAM1, ACTR2, H1-0, PYCARD, TRAF3IP3, GSN, BMF,
C1orf116, OR5D14, LILRB1, TCL1A, RRP1B, HLA-B, LOC100128843, NCF2, PLA2G15, CFI, APOBEC3C, CCL15, AXL, IL6R, OAS1, GATA4, KLF3, F2R, HLA-DPA1, CYTH4, MPEG1, TRIOBP, GPR63, METTL4, LGALS9,
AP3B1, PTGS1, TMEM79, PRAM1, OR1F2P, CGAS, S100A11, ABI3, SERPINA3, DUS1L, TIPE2, TNFRSF10C, ASCL1, IQGAP3, ALOX15B, TOMM20L, NAGA, GNA15, SLC7A7, DDAH2, AP5Z1, C1QTNF6, MMP19, CHCHD7, TEP1,
ACP4, BMP10, C3, TPT1P13, CTR9, NXN, IFI30, JUNB, PDK4, RHBDF2, PCNT, IL10RB, FAHD2B, ACP3, SF3A3, RASAL3, LINC00907, BPIFA3, NLRP3, SLFN12, CD68, SOCS6, ARHGAP9, SEMA7A, HAP1,
KLK2, A2M, CYBA, TRIP10, MFNG, WDTC1, MAN2B1, SLC15A3, PAFAH2, ESYT1, APEX2, JPH1, COPB2, C1orf226, ATL3, GNPDA1, HOXB6, ICAM3, TRIM38, ACVRL1, AIF1, DCST2, LGALS9B, PRR22, PDILT,
IKZF1, RGS21, NOD1, PLSCR1, TAGAP, SLX1A, FXYD5, PLA2G7, PELI2, ARHGAP17, SCIN, HAVCR2, HCST, LPXN, BEST3, B4GALT1, TLR1, CDK6, PLVAP, FCGRT, RFFL, CSTB, TLR10, ADAP2, H3C12,
QPRT, ENTPD1, PIK3CG, FCRL5, DMRTB1, MS4A14, TPM4, HLA-DMA, SERPINB1, CIMAP1B, CTSZ, SETD7, CD74, ABCB11, SLC27A1, SORT1, CNOT1, GLA, ARAP1, SWAP70, GSX2, CITED1, H19, KRTAP3-3, ELL,
EVI2A, FGL1, FYB1, NUP62, PHF7, OLFML3, LOC440180, UAP1L1, JAK3, SRGN, PDPN, CIB3, PILRA, NLRP5, CCL3L1, LRP10, TNS1, TEAD3, MTBP, FMNL3, CCL3, RCC2, PREX1, SUSD3, TMEM273,
HLA-G, ARHGEF6, APBB1IP, GYPC, KBTBD12, PABPC1L, RTKN, B3GNT8, APOBEC3G, CCDC50, HOMER3, CACNA2D4, GAA, LST1, TTC31, PRR13P3, IL13RA1, ERP27, IFITM2, SLC1A5, NFATC1, TFCP2L1, PHC2, ATG7, PSMB11,
F3, RPRD2, ZNF544, APOBEC3F, LY96, TP53INP2, LYL1, SCRN1, KRTAP13-1, KANSL1L, HAAO, MSI1, TRPC2, GDF5, GIGYF1, LINC00545, FGFBP2, GYPB, ARHGAP45, KCNJ5, FLJ42393, METAP1D, WFDC8, LOC220077, PPT1,
CD180, SRSF1, S100A8, PLXNB1, ZMYND15, HCRT, IRF7, DCDC2B, TASL, HNRNPA1P60, ZNF317, CCDC185, TNFRSF1A, PDCD6, DENND2D, MS4A6A, ALDH16A1, COMMD4, DKKL1, TBXA2R, KRTAP11-1, CASP5, AQP5, HS1BP3, HDGF,
PRDX1, SP7, PRAG1, PIK3IP1, LRP8, VANGL2, ANXA4, KRTAP3-1, BGN, TPD52L2, RABGAP1L, HLA-DRA, UBA7, COX6A2, CTSC, UPB1, CCS, ACY1, SHOX, SLC39A11, SIGLEC5, ANKRD13A, CDKN2A, SHARPIN, MYO1A,
SLCO2B1, PLEKHO2, TRPM5, IFI35, FFAR3, CD276, SYCN, CMTM7, XIRP1, COX4I2, EML3, DACT2, FYCO1, PSMB8, ACRBP, GABARAP, ASF1B, CFHR1, MIOX, SIPA1, PRECSIT, RAVER1, BMP7, NCSTN, ARMC7,
MYH13, LCE3B, LRTM3, ITPRIP, GFAP, DIP2B, MFSD1, MS4A1, SLC16A1, ELF1, PLAAT4, TXNDC2, HLA-A, SLC40A1, TMEM253, PAX7, MAFF, PPFIBP2, HSPA6, LYPD3, ELOVL1, PHF13, CYREN, IKBKB, AGO3,
CA3, TMPRSS4, WASHC5, CD19, GNB4, ELAVL1, CZIB, KCNJ15, BTBD19, ZC3HC1, MS4A4A, TK1, EPB42, GLMP, NBR1, DLL1, C4A, SFXN1, RASA4CP, PSTPIP2, LAT2, CARD17P, MAPK1, PCBD2, GZMK,
MMRN1, ARL11, ZNF80, ZSCAN1, RPS13, SLC2A7, CNDP2, LRRC74B, WDR87, CACNA1A, RPL8, TIMD4, HVCN1, C21orf58, PXN, MRPS16, ZFP36, SCAF1, ZNF480, BAX, LMNB1, C17orf107, TPCN1, SLC49A3, OXER1,
GSTZ1, TMEM158, SQOR, PLAU, ITGB4, PPIAL4A, MOV10, DDX27, MAPK12, MIDN, LOC441528, GALM, FAM225B, HK3, SYNRG, STYXL2, LOC401098, CRX, IL10RB-DT, PYCR2, S1PR3, EIF1P3, RPS11, RILPL2, SLC44A2,
TUT7, LOC286359, PARP1, H3-4, WASF2, BAHD1, PRR13, CREG1, HNRNPF, KRTAP10-6, ZNF321P, GPCPD1, CCDC88B, PLLP, ST13P18, ICAM1, IL2RG, LOC284009, TNNI2, HAO2, SLC5A4, TBC1D1, PRDM13, TMSB4X, TNFSF14,
DSCR10, STEAP4, CLEC18A, PTCRA, COMT, SDF2L1, NMI, WDFY3-AS2, SERPING1, TMEM174, GLTP, TJP1, RCOR3, NKX3-2, UNC93B5, RPS4Y1, SHMT1, CEACAM20, ZNF624, OR5C1, CARD9, ADCY10, RAB3IL1, HBE1, SNX33,
LAMP1, FCER1G, IFITM3, SLC16A5, MSN, LSP1, MCM5, CD48, STAT5A, ACTMAP, ALPK1, GPR78, CSF1R, CD40, TMEM63A, TMEM140, GYS1, CCER2, OR2H2, TNRC18, GUCY2GP, GP9, ADGRE2, KCNMB3, CRB2,
DMRTA1, PLEKHG4, CASP4, DDX60L, SNX8, EZR, TRIM43, GIMAP8, PUS10, WASH7P, LCP2, IRF8, ZNF699, CCR1, PCP2, DOK3, PRELP, PEX26, MR1, NAIP, MAGEB18, UHRF1, RFX4, CD36, FBXL3,
RNASEH2A, NLRC4, ANKRD22, ASMT, NBPF22P, TMEM278, TNFRSF8, SHANK2-AS3, NSRP1, HTR3D, RNASE1, ARNT, OTULIN, PAXIP1, MFAP2, LOC100127886, PDCD1, CCRL2, OR5F1, BCL2L12, LRRC10, STAT6, ANXA7, REEP4, CEP250,
PARP12, TMEM89, RPP25L, C22orf46P, AATF, OR10C1, SULT1C2, FLVCR2, E2F8, MON1B, TSPAN32, UBE2G2, PHLDB3, CPNE1, RGS18, SDCBP, TBC1D10C, XRCC6P5, GYPA, TACC3, SLC31A2, H2AZ2, SNX1, XRCC3, PCBP1,
KIF20A, SEC16B, NFKB2, RRAS, FMO1, CARD8, PLCG2, RELA, EMP3, DOCK1, PACSIN3, FBXO40, EIF4E2, CTNNA1, POLA2, SELPLG, DEFB115, APOA1, ECHDC2, CIITA, RAB32, PCDHB16, TMEM144, TRIM45, EVI2B,
FRG2, UBE2CP4, LOC643441, RALBP1, KRTAP27-1, LOC100130171, CENPI, MAPK1IP1L, SMCO3, BUD13, TNFSF12, RUMY4, SHMT2, PSME1, H2AC11, ZNF677, FLT3LG, FAM47B, GPNMB, CECR2, RNF114, P2RY8, RPL10P1, KLHDC7A, SLAMF8,
NHERF1, HDAC1, ST13P2, ARAP3, NME4, TMEM14EP, DNAJC1, HMGA2, GRAMD1B, CCL2, RPS6KA1, ARID5A, PDIA5, PIEZO1, MAPK8IP3, SH2D4A, IRAK1, MIR646HG, IL4I1, LOC648987, LPCAT1, MAP2K5, PNN, CACNA1S, CCDC163,
XKR5, APCDD1L, S100A4, LGALS3, CDK5RAP2, GINS4, SDHC, ABHD15, RPA1, GNGT2, GCA, ELAPOR1, LARP1BP1, ACOT9, AIRE, CEP83-DT, ST13P4, APBA3, ZNF557, ZC2HC1C, ADRB2, ALOX5AP, SYTL3, SULT1C4, HMGCL,
CD59, SFXN2, TRMT13, INSM1, CORO1C, CORO1B, NAT1, PARP9, AURKB, GUSB, NRROS, TCAF2, EPHX3, C9orf153, PAQR5, LGMN, ABCC9, DOCK8-AS1, OR10AD1, GDF7, ANKRD53, KRTAP2-3, OSM, LIMS1, RAB5C,
LRMDA, CSH2, FAM53B

Low expression (608):
FAM8A1, PRKAA2, YAF2, HOMER2, ZNF215, LGI1, SMIM11, TCEAL1, DGKI, DPP10, RNF128, FGF14, NAPG, NGEF, GPHN, ANKRD45, NALCN, PLPP6, PNPT1, TCERG1L, LOC728485, DYNLT2B, DNAJC3-DT, KBTBD8, CFAP36,
SBDSP1, KCNJ14, TMEM232, TXN, FRMPD4, TMEM74B, KCNK1, FBXL22, LINGO2, CROCCP2, FAM81A, CLUL1, CFAP92, VPS50, FNDC4, SUB1, ORC4, ABCA5, TUSC3, ARHGDIG, FAM169A, SPIN2B, AGTPBP1, SRPRB, UCHL1,
CABP1, HPGD, LINC01587, CYP4X1, RNF157, ASH1L-AS1, ARV1, COPS4, HACD1, RGMB, PAQR9, URGCP, FAM151B, ARL6, RTL1, LRFN2, GTF2H5, DALRD3, AADAT, UGCG, FAM229B, REV1, PLXNA1, PHF24, NT5DC3,
PPP1R2, CDC37L1, PRKCE, MAPDA, PCSK2, ATP6V1C1, EZHIP, ZC3H12B, ATP2B1, LRRC73, EBAG9, PERP, SLC2A3P1, FGF7P6, KCNJ16, STXBP5L, ZFYVE28, KCNJ12, LIN28A, RBP4, PANK3, HSPA12A, ITIH4, FBXO15, NRG2,
KCNN2, KCMF1, COXFA4, VWC2, TMEM200A, OGDHL, SLC12A5, SYNE3, SLX4IP, RAB22A, C22orf23, WDR44, DRC11, GABRA1, TUBE1, LGI4, ANKRD30BL, NUDT2, KCTD17, STRADB, PFDN1, SVOPL, SLC25A33, ANO1, SESTD1,
DIPK1A, TCP10L3, DENND10, ARL16, DHX29, BMS1P12, FLJ32790, PALM2AKAP2, RAP1GDS1, PNMA8A, SLIRP, OGFOD1, GABRB3, CACNA1C, LMNTD2, NDFIP2, CNRIP1, ZNF233, OR4P4, EYA1, SCFD1, DNM1L, ADAMTS8, TMEM126A, HAND2,
GAN, CAMTA2, PCP4, GNAL, RAB15, PDZD7, HS3ST5, FBXL2, TMEM272, LGALS8-AS1, LRRC3, CRTAC1, PIGX, DDN, ZDHHC23, ANKRD34A, LINC01106, SPIN2A, KLHL3, SHANK3, NFU1, METTL6, ZNF789, ZNF271P, PDGFA,
CALB1, MEF2A, COA8, FAT3, RNF19B, SLC25A5-AS1, SCMH1, LYSMD4, FGF13, PACSIN1, IFT22, SRPK2, SMG1P2, FGF12, LINC00937, ZDHHC18, JAKMIP3, PCDHA3, CSMD3, FOXD4L3, RIMS2, MAP9, TMEM64, ARMC8, HAPLN2,
DDI2, STAG3L4, FAM204A, SOWAHB, CYB5D2, GRHL3, AFAP1-AS1, EIF5, SRSF12, PPM1K, RNF41, LSM11, TRPC1, SRPK1, PTPN20, RARS2, FAM135A, ATG9B, UFM1, ZNF23, OXCT2, LGALSL, STK32B, C8orf48, CDKL2,
PBX4, UBE2Z, ZFP2, GHITM, RARS1, ATP5MK, SYCE1, ALKBH8, SYT16, ARL3, GXYLT2, CISD1, TTL, DSTYK, VLDLR-AS1, CHRM3, MRTFB, SCAMP1, PSMA6, NCMAP, PPFIA3, GDA, TMEM117, ARHGAP44, ZFP14,
RFPL3S, ARMC10P1, YWHAG, MACROD2, TUB, EFNA3, GFOD2, SPATA17, PWWP3B, TLCD4, MRGPRG-AS1, KCNC2, SLC2A11, UNC80, CADM3, MARCHF11, ERICH2, HTR2C, EID3, DCAF12L1, MTMR9, FRRS1L, CDK20, GRID2, SLC9A7,
MCF2, FERRY3, SETDB2, ZNF793, PSMG3, ARMC10, AQP11, PPM1J, CCDC32, PRKAR2B, AMMECR1L, NECTIN3, KAZALD1, CACYBP, SMAP1, VSTM2A, TSPAN17, ZCCHC17, CELF6, KRAS, DOP1A, ANKRD30BP2, LOC729164, CXCL14, ABL2,
NAA80, CCNL2, CACNA2D3, CCR6, BCAT1, SLC6A11, PRRG1, FBXW7, RAB9B, VLDLR, KCNS1, LRRC49, SATL1, FADS3, TRIM52, HSPH1, LOC441052, MFF, EPN2, HTR1E, GLIPR1L2, RAB3IP, NTRK2, NUCB2, MFAP3,
AP4S1, TMEM250, SLC22A15, PTPN3, RAB3B, F8, KGD4, CDK13, MOK, DMAC1, PRKAB2, NFE2L3P2, POMZP3, NPEPPS, FHIP2A, PTS, PIM2, NDUFA5, CCT2, SLC1A6, AP3S1, GABRG1, FOXA1, PNMA8B, MAP7D2,
SOX12, TAF5L, FAM184A, NDUFAF4, GPR88, GRIK4, RCHY1, DZIP3, CALN1, ADAM21, PMS2P4, SPRYD3, RYR3, DNAJB13, LGI2, GPR162, LRRTM1, LOC653513, SLC2A13, ANKRD20A8P, CACNG3, FOXI3, CYB561, DZANK1, TMCC1,
NRG3, SLC25A14, NFE2L3, GPRASP2, CSPG4P2Y, PARD6G-AS1, DRC2, RGPD4, ARHGAP20, KIAA0232, RNF216P1, LRRIQ3, MAPK8IP2, CENPBD2P, CAMSAP2, KLF8, ZNF518A, DCD, SLC9A6, SIMC1, NAP1L3, RGS7BP, ZCWPW1, STS, NRXN2,
COX16, SPTBN1, HAS1, DDHD2, KLHL13, SLC16A7, AMPH, SLC25A27, TSKS, KCNMA1, CFAP206, FBXO44, ABLIM3, ZYG11B, SPHKAP, MISP, ECEL1, DGCR6, CCN3, WNT7B, SLC7A1, STOML3, MTMR4, SYNPR, CORT,
LRRC28, KAT2A, SLC10A5, FNDC5, LINC01140, ZNF853, GLYATL1P4, MAGEC3, BOK, NRXN1, RGPD1, CACNA2D2, NAA38, TIMM23, NBEA, CCDC30, AREL1, ARMCX5, RAB24, HSPA1L, TMEM14A, ALDH5A1, LOC253842, MAGIX, CCNQ,
GPLD1, TPTE2P3, DYNLL1, UQCRFS1, PRKAG2, STAG3L2, NDEL1, LOC400553, DST, NWD2, SULF2, SCAI, CABYR, EAF1, NT5C3B, SLC25A23, ADCY2, NGF, ST3GAL5, MDGA2, STPG1, RWDD3, ICA1L, PCDH20, SPOCK1,
PCYOX1, RAB11FIP3, RNF150, C2CD2, FKTN, AGPS, FAM153B, TRIM37, UROS, CIBAR1, CDK14, KCNA10, CNTNAP5, IQUB, DLG3, FAM219B, PPM1E, NPAS2, PDE4DIP, ANKIB1, HPF1, DNAJC27, PPM1H, NOL12, CUL2,
NTAN1, TRAF1, PMS2P2, RBX1, ERG28, RAB11FIP2, ZGLP1, SLC7A14, BDNF-AS, ERRFI1, CNTN4, PPIL1, RPP38-DT, ETV7, EDIL3, SPIRE2, NSMF, TSC1, ADIRF, DOCK9, CCDC24, ADAMTS2, MEIG1, TENM3, FRY,
ARHGAP39, CDK8, SLC27A5, RABL2A, YIF1B, ITSN2, FAM161A, LOC100131471, RWDD2B, PABPC1L2A, ADGRB3, CLOCK, ST3GAL4, PLAA, DTX2P1-UPK3BP1-PMS2P11, ALCAM, RIMKLA, IL12RB2, PIAS2, MST1P2, LOC642852, PTGES2, CPT1B, RBP5, SYNJ1,
TMEM17, SPTBN4, BCAR4, ADO, GFM2, GNPTAB, CSRNP3, LRRN3, MRPS6, LOC389834, ARHGEF33, POLE4, TMEM121, ENTREP2, TENT4B, COCH, CYP4Z1, POLR3H, DHX57, WASF3, GNAZ, SLITRK1, COX7A2, GLYR1, STAR,
LINC00839, LGR4, GOSR2, OCA2, STYK1, PPP1R37, SLC30A10, SMKR1, SEC24A, PRSS23, ADAP1, LORICRIN, TSPAN16, LRRC4C, MTLN, METTL5, TEX29, TSTD1, TCP10L, TMOD2, RAB3C, SULT1A2, CDR2L, MAN1A2, NAP1L2,
RAD51D, INPP5A, LEPR, SCN2B, PGP, ZDHHC9, ALKAL2, PAK6
